Organism: Mus musculus
Source: CellMarker 2.0
Tissue: Spleen
Condition: normal

Marker genes (129):
- Capg (capping actin protein, gelsolin like): single-cell sequencing (PMID 24531970)
- Eif3l (eukaryotic translation initiation factor 3, subunit L): single-cell sequencing (PMID 24531970)
- Nelfb (negative elongation factor complex member B): reported as Cobra1; single-cell sequencing (PMID 24531970)
- Cd72 (CD72 antigen): single-cell sequencing (PMID 24531970)
- Pik3cd (phosphatidylinositol-4,5-bisphosphate 3-kinase catalytic subunit delta): single-cell sequencing (PMID 24531970)
- Gtf2a2 (general transcription factor II A, 2): single-cell sequencing (PMID 24531970)
- Agpat3 (1-acylglycerol-3-phosphate O-acyltransferase 3): single-cell sequencing (PMID 24531970)
- Mien1 (migration and invasion enhancer 1): reported as 1810046J19Rik; single-cell sequencing (PMID 24531970)
- Klre1 (killer cell lectin-like receptor family E member 1): experiment (PMID 34763332)
- Ddx50 (DExD box helicase 50): single-cell sequencing (PMID 24531970)
- Kif21b (kinesin family member 21B): single-cell sequencing (PMID 24531970)
- Galnt2 (polypeptide N-acetylgalactosaminyltransferase 2): single-cell sequencing (PMID 24531970)
- Cnot8 (CCR4-NOT transcription complex, subunit 8): single-cell sequencing (PMID 24531970)
- Ppp1r14b (protein phosphatase 1, regulatory inhibitor subunit 14B): single-cell sequencing (PMID 24531970)
- Atp6v0a2 (ATPase, H+ transporting, lysosomal V0 subunit A2): single-cell sequencing (PMID 24531970)
- Fam117a (family with sequence similarity 117, member A): single-cell sequencing (PMID 24531970)
- BC005624 (cDNA sequence BC005624): single-cell sequencing (PMID 24531970)
- Emg1 (EMG1 N1-specific pseudouridine methyltransferase): single-cell sequencing (PMID 24531970)
- Vapa (vesicle-associated membrane protein, associated protein A): single-cell sequencing (PMID 24531970)
- Faf2 (Fas associated factor family member 2): single-cell sequencing (PMID 24531970)
- Ffar2 (free fatty acid receptor 2): single-cell sequencing (PMID 24531970)
- Nrbp1 (nuclear receptor binding protein 1): single-cell sequencing (PMID 24531970)
- Ssu72 (Ssu72 RNA polymerase II CTD phosphatase homolog (yeast)): single-cell sequencing (PMID 24531970)
- Smap1 (small ArfGAP 1): single-cell sequencing (PMID 24531970)
- Trpc4ap (transient receptor potential cation channel, subfamily C, member 4 associated protein): single-cell sequencing (PMID 24531970)
- Fcgr3 (Fc receptor, IgG, low affinity III): reported as CD16; review (PMID 33272899)
- Selplg (selectin, platelet (p-selectin) ligand): single-cell sequencing (PMID 24531970)
- AK204443: single-cell sequencing (PMID 24531970)
- Ipo11 (importin 11): single-cell sequencing (PMID 24531970)
- Prr14 (proline rich 14): single-cell sequencing (PMID 24531970)
- Sars1 (seryl-tRNA synthetase 1): single-cell sequencing (PMID 24531970)
- Anapc4 (anaphase promoting complex subunit 4): single-cell sequencing (PMID 24531970)
- Ncr1 (natural cytotoxicity triggering receptor 1): reported as NKp46; company (PMID )
- Scand1 (SCAN domain-containing 1): single-cell sequencing (PMID 24531970)
- Urod (uroporphyrinogen decarboxylase): single-cell sequencing (PMID 24531970)
- Ganab (alpha glucosidase 2 alpha neutral subunit): single-cell sequencing (PMID 24531970)
- Uso1 (USO1 vesicle docking factor): single-cell sequencing (PMID 24531970)
- Plec (plectin): single-cell sequencing (PMID 24531970)
- Izumo1r (IZUMO1 receptor, JUNO): reported as Folr4; single-cell sequencing (PMID 24531970)
- H4_Tcrb: single-cell sequencing (PMID 24531970)
- Tspan31 (tetraspanin 31): single-cell sequencing (PMID 24531970)
- Mad2l1bp (MAD2L1 binding protein): single-cell sequencing (PMID 24531970)
- Chd8 (chromodomain helicase DNA binding protein 8): single-cell sequencing (PMID 24531970)
- Hexb (hexosaminidase B): single-cell sequencing (PMID 24531970)
- Klrb1c (killer cell lectin-like receptor subfamily B member 1C): reported as NK1.1; company (PMID ); experiment (PMID 33682797, 34763332)
- Klrk1 (killer cell lectin-like receptor subfamily K, member 1): experiment (PMID 34763332)
- Arf3 (ARF GTPase 3): single-cell sequencing (PMID 24531970)
- Sulf2 (sulfatase 2): single-cell sequencing (PMID 24531970)
- Apobr (apolipoprotein B receptor): reported as Apob48r; single-cell sequencing (PMID 24531970)
- Fbxo7 (F-box protein 7): single-cell sequencing (PMID 24531970)
- Klra7 (killer cell lectin-like receptor, subfamily A, member 7): experiment (PMID 34763332)
- Scamp3 (secretory carrier membrane protein 3): single-cell sequencing (PMID 24531970)
- Smarca2 (SWI/SNF related BAF chromatin remodeling complex subunit ATPase 2): single-cell sequencing (PMID 24531970)
- Prxl2b (peroxiredoxin like 2B): reported as 2810405K02Rik; single-cell sequencing (PMID 24531970)
- Snrnp200 (small nuclear ribonucleoprotein 200 (U5)): single-cell sequencing (PMID 24531970)
- Lst1 (leukocyte specific transcript 1): reported as B144; single-cell sequencing (PMID 24531970)
- Nfatc3 (nuclear factor of activated T cells, cytoplasmic, calcineurin dependent 3): single-cell sequencing (PMID 24531970)
- Thy1 (thymus cell antigen 1, theta): single-cell sequencing (PMID 24531970)
- Dalrd3 (DALR anticodon binding domain containing 3): single-cell sequencing (PMID 24531970)
- Elk4 (ETS transcription factor ELK4): single-cell sequencing (PMID 24531970)
- Pnrc1 (proline-rich nuclear receptor coactivator 1): single-cell sequencing (PMID 24531970)
- Cd6 (CD6 antigen): single-cell sequencing (PMID 24531970)
- Ifitm10 (interferon induced transmembrane protein 10): reported as 6330512M04Rik; single-cell sequencing (PMID 24531970)
- Raf1 (Raf1 proto-oncogene, serine/threonine kinase): single-cell sequencing (PMID 24531970)
- Efhd2 (EF hand domain containing 2): single-cell sequencing (PMID 24531970)
- Mgrn1_mKIAA0544: single-cell sequencing (PMID 24531970)
- Dgka (diacylglycerol kinase, alpha): single-cell sequencing (PMID 24531970)
- Otud5 (OTU domain containing 5): single-cell sequencing (PMID 24531970)
- Riok3 (RIO kinase 3): single-cell sequencing (PMID 24531970)
- Lmo4 (LIM domain only 4): single-cell sequencing (PMID 24531970)
- Adam19 (ADAM metallopeptidase domain 19): single-cell sequencing (PMID 24531970)
- Rab43 (RAB43, member RAS oncogene family): single-cell sequencing (PMID 24531970)
- Tcra (T cell receptor alpha chain): single-cell sequencing (PMID 24531970)
- Scaf1 (SR-related CTD-associated factor 1): single-cell sequencing (PMID 24531970)
- Klrg1 (killer cell lectin-like receptor subfamily G, member 1): experiment (PMID 34764950)
- Epsti1 (epithelial stromal interaction 1): single-cell sequencing (PMID 24531970)
- Yipf1 (Yip1 domain family, member 1): single-cell sequencing (PMID 24531970)
- Klra9 (killer cell lectin-like receptor subfamily A, member 9): experiment (PMID 34763332)
- Prrc2c (proline-rich coiled-coil 2C): reported as Bat2d; single-cell sequencing (PMID 24531970)
- Hopx (HOP homeobox): single-cell sequencing (PMID 24531970)
- 2310011J03Rik (RIKEN cDNA 2310011J03 gene): single-cell sequencing (PMID 24531970)
- Prpf6 (pre-mRNA splicing factor 6): single-cell sequencing (PMID 24531970)
- Gimap1 (GTPase, IMAP family member 1): single-cell sequencing (PMID 24531970)
- Rnf115 (ring finger protein 115): single-cell sequencing (PMID 24531970)
- Ercc3 (excision repair cross-complementing rodent repair deficiency, complementation group 3): single-cell sequencing (PMID 24531970)
- Sema4d (sema domain, immunoglobulin domain (Ig), transmembrane domain (TM) and short cytoplasmic domain, (semaphorin) 4D): single-cell sequencing (PMID 24531970)
- Nin (ninein): single-cell sequencing (PMID 24531970)
- Cd27 (CD27 antigen): experiment (PMID 34764950); single-cell sequencing (PMID 24531970)
- Dera (deoxyribose-phosphate aldolase): single-cell sequencing (PMID 24531970)
- Cyth4 (cytohesin 4): single-cell sequencing (PMID 24531970)
- Rad50 (RAD50 double strand break repair protein): single-cell sequencing (PMID 24531970)
- Psmc1 (protease (prosome, macropain) 26S subunit, ATPase 1): single-cell sequencing (PMID 24531970)
- Gstt2 (glutathione S-transferase, theta 2): single-cell sequencing (PMID 24531970)
- Tceal9 (transcription elongation factor A like 9): reported as Wbp5; single-cell sequencing (PMID 24531970)
- Ikzf3 (IKAROS family zinc finger 3): single-cell sequencing (PMID 24531970)
- Kctd10 (potassium channel tetramerisation domain containing 10): single-cell sequencing (PMID 24531970)
- Fam189b_1110013L07Rik: single-cell sequencing (PMID 24531970)
- Auh (AU RNA binding protein/enoyl-coenzyme A hydratase): single-cell sequencing (PMID 24531970)
- Smim30 (small integral membrane protein 30): reported as 2610001J05Rik; single-cell sequencing (PMID 24531970)
- Acot7 (acyl-CoA thioesterase 7): single-cell sequencing (PMID 24531970)
- Lrrc47 (leucine rich repeat containing 47): single-cell sequencing (PMID 24531970)
- AK041614: single-cell sequencing (PMID 24531970)
- Spn (sialophorin): single-cell sequencing (PMID 24531970)
- Bag6 (BCL2-associated athanogene 6): reported as Bat3; single-cell sequencing (PMID 24531970)
- Itga1 (integrin alpha 1): review (PMID 33272899)
- 0610007C21Rik_Apr3: single-cell sequencing (PMID 24531970)
- Gfm1 (G elongation factor, mitochondrial 1): single-cell sequencing (PMID 24531970)
- Nkg7 (natural killer cell group 7 sequence): experiment (PMID 34763332)
- Dtx1 (deltex 1, E3 ubiquitin ligase): single-cell sequencing (PMID 24531970)
- Emp3 (epithelial membrane protein 3): reported as H4; single-cell sequencing (PMID 24531970)
- Rhof (ras homolog family member F (in filopodia)): single-cell sequencing (PMID 24531970)
- Lars2 (leucyl-tRNA synthetase, mitochondrial): single-cell sequencing (PMID 24531970)
- Cd4 (CD4 antigen): single-cell sequencing (PMID 24531970)
- Pop4 (processing of precursor 4, ribonuclease P/MRP family, (S. cerevisiae)): single-cell sequencing (PMID 24531970)
- Klrd1 (killer cell lectin-like receptor, subfamily D, member 1): experiment (PMID 34763332)
- Itgam (integrin alpha M): experiment (PMID 34764950)
- Clec10a (C-type lectin domain family 10, member A): single-cell sequencing (PMID 24531970)
- Dis3l2 (DIS3 like 3'-5' exoribonuclease 2): single-cell sequencing (PMID 24531970)
- Ddx28 (DEAD box helicase 28): single-cell sequencing (PMID 24531970)
- Baiap3 (BAI1-associated protein 3): single-cell sequencing (PMID 24531970)
- Cd300c (CD300C molecule): single-cell sequencing (PMID 24531970)
- Dennd1c (DENN domain containing 1C): single-cell sequencing (PMID 24531970)
- Pcbp2 (poly(rC) binding protein 2): single-cell sequencing (PMID 24531970)
- Cd8a (CD8 subunit alpha): single-cell sequencing (PMID 24531970)
- Klra8 (killer cell lectin-like receptor, subfamily A, member 8): experiment (PMID 34763332)
- H2-M2 (histocompatibility 2, M region locus 2): single-cell sequencing (PMID 24531970)
- Parp3 (poly (ADP-ribose) polymerase family, member 3): single-cell sequencing (PMID 24531970)
- Sdhc (succinate dehydrogenase complex, subunit C, integral membrane protein): single-cell sequencing (PMID 24531970)
- Coa8 (cytochrome c oxidase assembly factor 8): reported as 2810002N01Rik; single-cell sequencing (PMID 24531970)

Cell type: Natural killer cell, Spleen
Cell Ontology: CL:0000623
Papers: Massively parallel single-cell RNA-seq for marker-free decomposition of tissues into cell types. Science (New York, N.Y.) 2014 (PMID 24531970) | Multidimensional molecular controls defining NK/ILC6 identity in cancers. Seminars in immunology 2020 (PMID 33272899) | Anti-TIGIT differentially affects sepsis survival in immunologically experienced versus previously naive hosts. JCI insight 2021 (PMID 33682797) | Dysregulated Immunometabolism Is Associated with the Generation of Myeloid-Derived Suppressor Cells in Staphylococcusaureus Chronic Infection. Journal of innate immunity 2021 (PMID 34763332) | Single-Cell Sequencing Reveals the Novel Role of Ezh2 in NK Cell Maturation and Function. Frontiers in immunology 2021 (PMID 34764950)
